rno-miR-872-3p
Rattus norvegicus, miRDB v6.0

Method: targets predicted by MirTarget, scored from 50 to 100; a score above 80 is most likely real

Predicted targets, score 80 to 90 (21):
- Lrrc4c (leucine rich repeat containing 4C)
- Zfp763 (zinc finger protein 763)
- Aard (alanine and arginine rich domain containing protein)
- Samd4b (sterile alpha motif domain containing 4B)
- Ankrd13c (ankyrin repeat domain 13C)
- Zfhx4 (zinc finger homeobox 4)
- Mrps17 (mitochondrial ribosomal protein S17)
- Slitrk6 (SLIT and NTRK-like family, member 6)
- Cd59b (CD59b molecule)
- Epha4 (Eph receptor A4)
- Itga8 (integrin subunit alpha 8)
- Prr16 (proline rich 16)
- Socs4 (suppressor of cytokine signaling 4)
- Npl (N-acetylneuraminate pyruvate lyase)
- Tnfrsf21 (TNF receptor superfamily member 21)
- Klf4 (KLF transcription factor 4)
- Mapre1 (microtubule-associated protein, RP/EB family, member 1)
- Pnisr (PNN interacting serine and arginine rich protein)
- Prl8a4 (prolactin family 8, subfamily A, member 4)
- Vtcn1 (V-set domain containing T cell activation inhibitor 1)
- Rps6ka3 (ribosomal protein S6 kinase A3)

Predicted targets, score 90 to 100 (16):
Angptl3, Anxa4, Chat, Cryz, Cst9l, Dync1i2, Dynlt3, Fcar, Golph3, Mettl24, Pigq, Qsox2, Taf13, Tfdp1, Tmem106b, Xpnpep2

Transcript models since retired from RefSeq, score 80 or more (1):
NM_001108631
